GO term: metanephric mesenchymal cell migration
Species: Rattus norvegicus
Database: Gene Ontology annotations
Description: The orderly movement of undifferentiated metanephric mesenchymal cells (precursors to metanephric mesangial cells) from the mesenchyme into the cleft of the developing glomerulus, during development of the metanephros.
Identifier: GO:0035789
Parent terms: is a cell migration involved in metanephros development
Aspect: biological process
Evidence codes: IDA direct assay

Genes annotated directly (1):
- Pdgfrb (platelet derived growth factor receptor beta): involved in, IDA PMID:10734101
